cyclic pyranopterin monophosphate synthase activity
Caenorhabditis elegans, Gene Ontology annotations

Catalysis of the reaction: (8S)-3',8-cyclo-7,8-dihydroguanosine 5'-triphosphate = cyclic pyranopterin phosphate + diphosphate.

Identifier: GO:0061799
Parent terms: is a phosphorus-oxygen lyase activity
Aspect: molecular function
Evidence codes: IBA biological aspect of ancestor; IEA electronic annotation; ISS sequence or structural similarity

Genes annotated directly (2):
- F49H6.5 (GTP 3',8-cyclase): enables, IBA
- moc-5 (GTP 3',8-cyclase): enables, IEA; ISS; IBA
